# CA1

Organism: Caenorhabditis elegans
Source: Alliance of Genome Resources curated wild-type expression

Male specific cell, not reconstructed

Genes expressed here (3):
- cho-1 (High-affinity choline transporter 1): (Nematoda Life Stage, in situ reporter) PMID:26705699
- ida-1 (Receptor-type tyrosine-protein phosphatase-like ida-1): (Nematoda Life Stage, in situ reporter) PMID:11086294
- unc-17 (Vesicular acetylcholine transporter unc-17): (Nematoda Life Stage, in situ reporter) PMID:26705699

Identifier: WBbt:0003809
Parent terms: is a serotonergic neuron; is a CA neuron
